Set: Osteopetrosis
Species: Homo sapiens
Database: Harmonizome dataset DISEASES Curated Gene-Disease Association Evidence Scores 2025
Description: An osteosclerosis that has_material_basis_in lack of bone resorption which results_in abnormally hard and brittle bones. (Human Disease Ontology, DOID_13533)
Set type: disease
Association: gene-disease associations by integrating evidence from manual literature curation
Measurement: association by literature curation

Genes (13):
- ITGB3 (integrin subunit beta 3)
- OSTM1 (osteoclastogenesis associated transmembrane protein 1)
- MITF (melanocyte inducing transcription factor)
- TNFSF11 (TNF superfamily member 11)
- CA2 (carbonic anhydrase 2)
- PLEKHM1 (pleckstrin homology and RUN domain containing M1)
- CLCN7 (Cl-/H+ antiporter 7)
- SNX10 (sorting nexin 10)
- IKBKG (inhibitor of nuclear factor kappa B kinase regulatory subunit gamma)
- TCIRG1 (T cell immune regulator 1, ATPase H+ transporting V0 subunit a3)
- LRP5 (LDL receptor related protein 5)
- SLC4A2 (solute carrier family 4 member 2)
- TNFRSF11A (TNF receptor superfamily member 11a)
